Set: chlamydial
Species: Homo sapiens
Database: Harmonizome dataset GeneRIF Biological Term Annotations
Set type: biological term
Association: gene-biological term associations from literature-supported statements describing functions of genes
Measurement: association by literature curation

Genes (32):
- HSPD1 (heat shock protein family D (Hsp60) member 1)
- LBP (lipopolysaccharide binding protein)
- CGAS (cyclic GMP-AMP synthase)
- TNFRSF1A (TNF receptor superfamily member 1A)
- TNFRSF10A (TNF receptor superfamily member 10a)
- SNAPIN (SNAP associated protein)
- NLRX1 (NLR family member X1)
- STX6 (syntaxin 6)
- TLR4 (toll like receptor 4)
- IL6 (interleukin 6)
- PANX1 (pannexin 1)
- IL1A (interleukin 1 alpha)
- IFNG (interferon gamma)
- CXCL8 (C-X-C motif chemokine ligand 8)
- DYNC1H1 (dynein cytoplasmic 1 heavy chain 1)
- SRA1 (steroid receptor RNA activator 1)
- RELA (RELA proto-oncogene, NF-kB subunit)
- ADAM17 (ADAM metallopeptidase domain 17)
- VAMP4 (vesicle associated membrane protein 4)
- BICD1 (BICD cargo adaptor 1)
- CXCR5 (C-X-C motif chemokine receptor 5)
- CXCL13 (C-X-C motif chemokine ligand 13)
- RAB14 (RAB14, member RAS oncogene family)
- RAB4A (RAB4A, member RAS oncogene family)
- SFTPA1 (surfactant protein A1)
- NECTIN1 (nectin cell adhesion molecule 1)
- MPEG1 (macrophage expressed 1)
- FAS (Fas cell surface death receptor)
- RAB11FIP2 (RAB11 family interacting protein 2)
- ESR1 (estrogen receptor 1)
- IL1B (interleukin 1 beta)
- TLR2 (toll like receptor 2)
